protein localization to microtubule plus-end
Gallus gallus, Gene Ontology annotations

A process in which a protein is transported to, or maintained in, a location at a microtubule plus-end.

Identifier: GO:1904825
Synonyms: protein localisation to microtubule plus-end
Parent terms: is a protein localization to microtubule end
Child terms with annotated genes: protein localization to cytoplasmic microtubule plus-end (1)
Aspect: biological process
Evidence codes: IBA biological aspect of ancestor

Genes annotated directly (1):
- GAS2L2 (growth arrest specific 2 like 2): involved in, IBA

Further genes annotated to more specific terms (1):
ABL1
